polyol transmembrane transporter activity
Homo sapiens, Gene Ontology annotations

Enables the transfer of a polyol from one side of a membrane to the other. A polyol is any polyhydric alcohol.

Identifier: GO:0015166
Parent terms: is a transmembrane transporter activity
Child terms with annotated genes: myo-inositol transmembrane transporter activity (4); glycerol transmembrane transporter activity (8)
Aspect: molecular function
Evidence codes: ISS sequence or structural similarity; TAS traceable author statement

Genes annotated directly (2):
- SLC5A3 (solute carrier family 5 member 3): enables, ISS (has input scyllo-inositol)
- SLC5A11 (solute carrier family 5 member 11): enables, TAS

Further genes annotated to more specific terms (10):
- AQP1 (aquaporin 1 (Colton blood group))
- AQP10 (aquaporin 10)
- AQP11 (aquaporin 11)
- AQP2 (aquaporin 2)
- AQP3 (aquaporin 3 (Gill blood group))
- AQP7 (aquaporin 7)
- AQP7B (aquaporin 7B)
- AQP9 (aquaporin 9)
- SLC2A13 (solute carrier family 2 member 13)
- SLC5A1 (solute carrier family 5 member 1)
